Organism: Mus musculus
Source: MSigDB 2026.2.Mm, BioCarta pathways

Members (31):
Dvl1 Pak4 Utrn Pak1 Dmd Rapsn Sp1 Chrm1 Lama1 Arhgef6 Cdc42 Mapk3 Lama3 Mapk1 Cttn Itga1 Egfr Dag1 Nrg3 Acta1 Chrna1 Mapk8 Lama2 Itgb1 Jun
Musk Git2 Agrn Pak2 Pak3 Lama4

Gene set: BIOCARTA_AGR_PATHWAY
Agrin in Postsynaptic Differentiation. The heparan sulphate proteoglycan agrin is well known as the key assembly factor of postsynaptic differentiation at the neuromuscular junction (NMJ), but recent data suggest it also plays a direct role in the organization of the cytoskeleton in the skeletal muscle. Signaling through muscle-specific proteins such as muscle specific kinase (MuSK) and or acetylcholine receptor (AchRs)/rapsyn, agrin can activate ubiquitously expressed Rac, Cdc42, and p21-activated kinase (PAK) that are involved in actin polymerization. Agrin also engages signaling pathways of several potent oncogenes (i.e., SFK, ErbB receptors, and cortactin).
